Organism: Rattus norvegicus
Source: Rat Genome Database disease ontology annotations
Evidence codes: ISO sequence orthology

Genes annotated directly (1):
- Ap1s1 (adaptor related protein complex 1 subunit sigma 1): ISO from OMIM; ISO from ClinVar PMID:16199547; ISO PMID:19057675; 1 more

Disease: MEDNIK syndrome
A syndrome characterized by mental retardation, enteropathy, deafness, peripheral neuropathy, ichthyosis, and keratoderma. It is cause by homozygous mutation in the AP1S1 gene on chromosome 7q22.
Identifier: DOID:0060483
Synonyms: AP1S1-RELATED CONDITION; EKV3; erythrokeratodermia variabilis 3; erythrokeratodermia variabilis, Kamouraska type; impaired intellectual development, enteropathy, deafness, peripheral neuropathy, ichthyosis, and keratoderma; MEDNIK
Parent terms: is a erythrokeratodermia variabilis; is a syndrome
